WDR36
Homo sapiens, Harmonizome dataset Pathway Commons Protein-Protein Interactions

WD repeat domain 36. This gene encodes a member of the WD repeat protein family. WD repeats are minimally conserved regions of approximately 40 amino acids typically bracketed by gly-his and trp-asp (GH-WD), which may facilitate formation of heterotrimeric or multiprotein complexes. Members of this family are involved in a variety of cellular processes, including cell cycle progression, signal transduction, apoptosis, and gene regulation. Mutations in this gene have been associated with adult-onset primary open-angle glaucoma (POAG). [provided by RefSeq, Jul 2008] (NCBI Entrez Gene Database, 134430)

Link: http://www.ncbi.nlm.nih.gov/gene/134430
Set type: interacting protein
Association: protein-protein associations from low-throughput or high-throughput protein-protein interaction data
Measurement: association by data aggregation

Genes (855):
RPL38 PSMC6 SMC3 CCAR1 USP10 DYNC1H1 CHD4 RPL21 SF1 UBN1 PSMB1 PWP2 IGF2R GTPBP4 S100A7 ARF5 GNB2 DHX40 EIF3I FLNB LRPPRC NUP98 RAC1 GSTK1 FKBP4
PRMT5 RPN2 SRSF3 DNAJB11 KDM1A KRT16 MYO18A BCLAF1 SAR1B ARL2 NUP93 CDC5L EIF4G2 TNPO1 SRSF9 EIF2S1 SRRM1 RPS26 UBE2NL CAPNS1 PGAM5 UCK2 SNW1 HNRNPA0 DDX47
MAIP1 MSN CLTA HP1BP3 MDN1 MYBBP1A GEMIN4 SNRPD3 SRRM2 EIF3B LMNA RPL7A GNL2 HNRNPF RPSA IQGAP1 CBL DDX20 AP2A1 SF3B2 RPL27A SARS1 C8orf33 POLRMT EMD
SRM MCM5 ILF3 CNBP HDAC11 STMN1 PPA1 RANBP1 SHOC2 LMNB1 RPL11 LUC7L3 PNP ITGA5 RACK1 SH3GLB1 SUGT1 PCBP1 RBM14 SRPK1 HNRNPA2B1 ATP9A SCAP CFL1 MARS1
PPT1 OBI1 RPS27 VTA1 DNM2 PML GSN TIAL1 SHPRH ACTN1 DDX24 RBM28 ANKRD52 PLCB2 KPNA2 GCN1 RPS3A ACIN1 STAT5B HNRNPUL1 YTHDF2 MAPK1 SNRNP200 GRB2 POLDIP3
PHF5A GRWD1 EXOSC6 PDCD10 HACD3 GNAQ PLEC XPO5 STAG1 TUBB6 SYK DDX17 MYCBP2 DNAJB2 RPL22 RCN2 ACSM3 GAPDH POLR2B GANAB NAPA CIRBP CLNS1A SH3GLB2 DHX33
PELP1 RBM22 PRPF3 IARS1 ANXA2 VAPA SART3 RPL17 CYCS GOLGA7 CCT4 ACTR3 PSMA6 PPP1CA HNRNPL RPL23A AGFG1 NOL6 ATP5PO RPS2 G3BP1 SIRT7 RCC2 ESR1 THOC7
GNL3 RPL26 PRDX6 YBX2 ATG2B TRIP12 DIMT1 DDOST RPL24 SMARCA5 IK AKAP8L RPL36A CD2AP CORO1C SLC25A42 AIMP2 NOP56 BRI3BP ATP5F1B ADAMTSL4 GLRX3 GCFC2 HNRNPH1 ACTN4
SNX3 TARS1 LACTB EEF1D RPS7 PPM1G EIF3L PIK3R2 WDR33 RPL5 SRSF7 MTREX RAP2B HK2 EPN1 EDC4 DNTTIP2 TOP2A HECW2 SYNCRIP PABPC1 CLIC1 KRT6A LONP1 PAXBP1
DRG1 ELAVL1 GNB1 EEF1E1 CSNK2B VDAC2 AKAP8 KHSRP TBC1D15 RFC5 PCM1 ETF1 PICALM HSP90AA1 PSMB2 CDK1 GNB1L SLC25A3 HJURP SNRPD2 TCOF1 CSNK1A1 SDHA EIF2S3 YBX1
CPSF7 PSMD11 FAF1 CHLSN RPS21 INPPL1 RPL31 SON PAICS TFIP11 EPS15 ATAD3A THRAP3 PHGDH PSMA1 CALU H1-10 RPS5 CSE1L RCN1 HMGA1 SRPK2 PPID RPLP0 TCP1
YBX3 TBL3 EFTUD2 RBM39 PPP6R3 TOP2B SRP14 GNB4 STAU1 CTSH ANKHD1 DDX5 HSPA5 PHB2 ALKBH7 PRMT1 INTS15 PPIH NQO1 SSRP1 TMPO RPL15 DNAH2 MEMO1 HNRNPA1
NUDCD1 FMR1 ALDH18A1 JUP VCP SNRPD1 RPS20 SFPQ GNAI3 DDX18 RPS3 PRPF8 PSMD3 PTPN11 PHIP GART HSPD1 STON2 PPAN ATAD2 RPAP2 PCMT1 UBC ZNRD2 RIF1
HMGB2 MYH9 SMN2 ZC3HAV1 RBMX H2AC19 YLPM1 RPL6 TXN RAN PSME3 HDAC1 SNRPA1 NSUN2 YTHDF1 FANCI UTP18 ACAT1 TFAM TARDBP EEF1B2 PIN1 CEBPZ RPS16 RPL35
RAVER1 HNRNPA3 ADNP HSD17B10 LGALS1 RPL28 ENO1 SMCHD1 KIDINS220 CCT2 VCAM1 RRP9 DAZAP1 TIA1 FSCN1 HUWE1 PTBP1 HDAC2 UBB INTS14 UIMC1 RCC1 ACTC1 PPP6R1 PES1
ARPC4 LIN28B DDX39B RPS10 ZNF207 EIF4G1 NAT10 IKZF1 SRP9 IGF2BP3 SEPTIN7 CBX3 HNRNPDL MKI67 DDX21 U2AF1 NONO SNU13 UBE2M PPP1CB RPL3 PSMB6 MLF2 HMGB1 ATP5ME
GALK1 CCT3 RBBP7 KRT10 RALY MAP4 NUP205 AP2B1 DDX42 RPS11 NUDT21 RPL8 HDGF PSMA5 RPL35A TUBB4B RPS25 FERMT3 HIP1R RPL10 VCL NUP62 HEATR1 XAB2 EPB41L5
RB1 LRRC59 AHNAK UBAP2 TOP1 PPIL1 DHX9 FTSJ3 SRSF5 UTP14A RPL34 TFRC KIF2A MTDH UBTF RPS12 ATXN2L SUMO2 LYAR NUDC TMA16 PSMA7 YES1 CAPRIN1 SYNE2
HNRNPK ASNS MYO1B ZYX SRSF1 SMC4 AARS1 MRPS9 EIF4A1 PRDX2 PSMA3 G3BP2 SND1 IGHG1 DKC1 H2BC12 MTHFD1 HBE1 BUB3 RAB10 BOLA2 MDH2 FBL RPL14 CCT8
FUS CHMP4B DICER1 PRRC2C RMP64 EIF3D NDUFS3 GP1BB YWHAB SDCBP AFDN TTLL12 HHIP LDHA LYPLA1 HBG1 PSMD2 SLC38A12 UBR5 PPP2R1A TSR1 ACP1 HNRNPD PRPF6 INTS1
HSPA1B AGPS HNRNPAB ABCE1 DHX16 CLPB TLN1 SMARCA4 QARS RBM34 RPS9 PTGES3 IFRD2 UTP3 SCRIB RPA1 ANXA1 PDCD11 TAGLN2 SEC61B PI4KA DDX10 TBL2 STK25 FASN
YWHAG RPS15A KIF2C S100A8 NDUFS1 POLR2A UBL5 RPS18 HNRNPA1L2 QKI ITGA4 TF BAG2 DNAJB6 AK2 GMPS RPL12 EP400 NAA38 IGF2BP2 PTPN23 RPL36 RCOR2 VIM APOE
PSMD9 RSL1D1 ZNF326 MRPL19 EPS15L1 HSD17B12 ANKRD17 NUP85 ESYT1 DNAJA1 DIAPH1 PSMC5 MYO6 MPND RPN1 SSR1 KRT2 ATP5F1A RPL3L CTSD MCM2 MBNL1 HNRNPM GOLGA2 ITSN2
SF3B3 ARSB RPS14 SRSF2 ACTR2 ATP2A3 NUP153 EIF4A3 NUFIP2 HSP90AB1 RPF2 EIF5B CACYBP ALYREF CHCHD3 MCM7 YWHAZ MACF1 NDUFA2 LARS1 AKR7A2 H1-4 HIP1 RPL19 INTS13
FARS2 ETV5 NUCLEOLIN NDUFA10 EIF4H CCT7 GTPBP1 H1-5 PAFAH1B3 NPM1 MRPS23 HBZ SRSF6 BYSL MYH14 H3-4 DDX3X HSPA9 RAP1B CNOT1 PDHA1 DNAJA2 RPL30 TUBB ESD
CAPZB PNN DHX15 TOE1 UTP6 SEC31A BRIX1 PPIA APRT BAZ1B ASCC3 RPL18 RPL13 MACROD1 RPL36AL HSPB1 KRT19 RUVBL2 FARSB RPL7 RPL32 RPL10A TTC27 EIF3E CPT1A
H4C6 HAT1 EEF2 MCCC2 DNAJC7 NACA IPO7 SCYL2 DDX1 EIF4E DEK KRI1 EWSR1 WRNIP1 DDX54 RPS6 AP2M1 U2AF2 IST1 RBBP4 UPF1 ACTB MYL4 XRCC6 SF3A1
GEMIN2 PABPC4 CCT6A PSMD12 ACO2 EIF3C ITGB1 ZMYM2 FUBP3 NOP2 SEC16A SUB1 DNMT1 IMMT ESRRA FLNC YWHAE CRKL WDR74 PSMA4 CLTC MMS19 MIDEAS HNRNPR TOMM34
RARS1 BMS1 LARP4 LDHB UNC45A SPTAN1 NOP58 LARP1 IPO5 RNH1 NTPCR SNRPF EBNA1BP2 MRTO4 PFKP VDAC1 FLNA RPS19 SEC24C UBAP2L PDCD6IP HSPE1 PRDX3 SNRNP70 NUMA1
DDX6 YARS1 MRPL45 AIFM1 PMVK HBG2 TCERG1 USP36 RBM12B-AS1 MSH6 PRP4K ERLIN1 PARP1 MIF RAC2 MATR3 HBA2 NUP214 AP2S1 WDR3 PSIP1 EIF3K MYO1C BLVRB RUNX1
MYL6 RNF2 FUBP1 DNAJA3 IGF2BP1 VASP RPL4 BDH1 RPL13A GLYR1 TRIM28 XRCC5 SLC2A1 DHX30 MYH10 PRKDC STOM NAA15 CHMP2A NUP210 RPS4X VAMP8 RPS23 TTF2 ABCF1
RUVBL1 PYCR1 SLC25A5 WDR5 PFDN2 GTF2B RPS28 INTS10 SPTBN1 H3C2 UBR4 EIF4G3 HNRNPH3 DDX50 RRP12 SUPT16H RPS8 KRT18 PPP1CC KRT1 PFN1 KRT8 PCBP2 RBM4 HADHA
RFC1 RFC4 PKM DARS1 NUP133 HSPA8 MCM6 DECR1 TTC9C EXOSC10 VARS1 RRP1B SLIRP COASY NUP155 TBXA2R RPL22L1 EXOSC3 HNRNPC SDHB FLOT1 RAB35 PSMD13 ERLIN2 H2BC13
HNRNPU GSTP1 ARPC3 CAPN1 RPS24 XPO1 DDX27 RBM3 PUM1 LSM3 ZFR POP1 RPL37A LUZP2 EPRS1 ILF2 EIF3A DBN1 CAD TRAP1 SMC1A EXOSC2 UTP4 MCM3 RPS13
MACROH2A1 NUP188 DDX41 RPL18A RAB5C
